Disease: spinocerebellar ataxia 15
Species: Danio rerio
Database: Alliance of Genome Resources disease annotations
Description: An autosomal dominant cerebellar ataxia that is characterized by progressive ataxia, nystagmus, dysarthria and dysphagia, has material basis in mutation in the ITPR1 gene.
Identifier: DOID:0050965
Synonyms: SCA15; SCA16; spinocerebellar ataxia 16; spinocerebellar ataxia type 15; spinocerebellar ataxia type 15/16; spinocerebellar ataxia type 16
Parent terms: is a autosomal dominant cerebellar ataxia
Evidence codes: IEA electronic annotation

Associated genes (2):
- itpr1a (inositol 1,4,5-trisphosphate receptor, type 1a): implicated via orthology, IEA based on ITPR1 (Hsa)
- itpr1b (inositol 1,4,5-trisphosphate receptor, type 1b): implicated via orthology, IEA based on ITPR1 (Hsa)
